Organism: Mus musculus
Source: Gene Ontology annotations
Aspect: biological process
Further genes annotated only to more specific terms: 434
Evidence codes: IEA electronic annotation; IMP mutant phenotype; ISO sequence orthology; ISS sequence or structural similarity

Genes annotated directly (3):
- Ampd2 (adenosine monophosphate deaminase 2): acts upstream of or within, IMP (occurs in metanephros) PMID:22212473
- Nme6 (NME/NM23 nucleoside diphosphate kinase 6): involved in, ISS (occurs in mitochondrial matrix); IEA; ISO
- Acp3 (acid phosphatase 3): involved in, IMP PMID:18940592

Genes annotated directly: involved in, IEA (4):
- Gmpr (guanosine monophosphate reductase)
- Gmpr2 (guanosine monophosphate reductase 2)
- Nt5c1a (5'-nucleotidase, cytosolic IA)
- Nt5c1b (5'-nucleotidase, cytosolic IB)

GO term: nucleotide metabolic process
The chemical reactions and pathways involving a nucleotide, a nucleoside that is esterified with (ortho)phosphate or an oligophosphate at any hydroxyl group on the glycose moiety; may be mono-, di- or triphosphate; this definition includes cyclic nucleotides (nucleoside cyclic phosphates).
Identifier: GO:0009117
Synonyms: nucleotide metabolism
Parent terms: is a nucleoside phosphate metabolic process
Child terms with annotated genes: purine nucleotide metabolic process (390); pyrimidine nucleotide metabolic process (49); nucleotide biosynthetic process (216); nucleotide catabolic process (130); cyclic nucleotide metabolic process (59); ribonucleotide metabolic process (329); 2'-deoxyribonucleotide metabolic process (49); diadenosine polyphosphate metabolic process (8); nicotinamide nucleotide metabolic process (135); flavin adenine dinucleotide metabolic process (2)
